# Giant cell tumor of bone

Organism: Homo sapiens
Source: miEAA, MNDR precursor

microRNAs (1):
- hsa-mir-224
